TG(18:3(9Z,12Z,15Z)/22:4(7Z,10Z,13Z,16Z)/22:6(4Z,7Z,10Z,13Z,16Z,19Z))
Homo sapiens, Harmonizome dataset HMDB Metabolites of Enzymes

Link: http://www.hmdb.ca/metabolites/HMDB55300
Set type: metabolite
Association: protein-metabolite associations by manual literature curation
Measurement: association by literature curation

Genes (34):
- SLC27A1 (solute carrier family 27 member 1)
- APOA1 (apolipoprotein A1)
- APOA5 (apolipoprotein A5)
- P4HB (prolyl 4-hydroxylase subunit beta)
- PNPLA3 (patatin like domain 3, 1-acylglycerol-3-phosphate O-acyltransferase)
- APOE (apolipoprotein E)
- CD36 (CD36 molecule (CD36 blood group))
- MOGAT3 (monoacylglycerol O-acyltransferase 3)
- PNLIPRP1 (pancreatic lipase related protein 1)
- PNLIPRP2 (pancreatic lipase related protein 2 (gene/pseudogene))
- PNPLA4 (patatin like domain 4, phospholipase and triacylglycerol lipase)
- MTTP (microsomal triglyceride transfer protein)
- LIPF (lipase F, gastric type)
- MOGAT2 (monoacylglycerol O-acyltransferase 2)
- CES1 (carboxylesterase 1)
- CEL (carboxyl ester lipase)
- LIPC (lipase C, hepatic type)
- DGAT1 (diacylglycerol O-acyltransferase 1)
- CPT1A (carnitine palmitoyltransferase 1A)
- APOA4 (apolipoprotein A4)
- LPL (lipoprotein lipase)
- MGLL (monoglyceride lipase)
- LIPE (lipase E, hormone sensitive type)
- LIPG (lipase G, endothelial type)
- PNLIP (pancreatic lipase)
- APOB (apolipoprotein B)
- PLB1 (phospholipase B1)
- CPT2 (carnitine palmitoyltransferase 2)
- MOGAT1 (monoacylglycerol O-acyltransferase 1)
- CETP (cholesteryl ester transfer protein)
- DGAT2 (diacylglycerol O-acyltransferase 2)
- CPT1B (carnitine palmitoyltransferase 1B)
- LIPA (lipase A, lysosomal acid type)
- APOC3 (apolipoprotein C3)
